# Cataract posterior polar 4

Organism: Homo sapiens
Source: Enrichr library Rare Diseases AutoRIF ARCHS4 Predictions
Set type: genes associated with a disease
Resource: https://amp.pharm.mssm.edu/geneshot/

Genes (200):
KIFC1 POLD1 ANAPC2 NACC1 LIG1 VARS1 PRR12 ZNF768 CDT1 NCAPD2 RANGAP1 DUS1L PRPF19 MTOR KHSRP CHTF18 THOP1 DDX54 TONSL TAOK2 SYMPK NOP9 MCM7 DDX11 MAST2
RCC2 MEN1 KDM5C TRRAP SCRIB E2F1 SF3A2 TTLL12 TRAP1 DCAF15 EEF1G SETD1A PES1 MCM4 REPIN1 STRN4 GTF3C1 DNM2 DHX37 UBA1 PTPRU HCFC1 NEURL4 TBCD BTBD2
SCAF1 EIF4H NUP188 SRRT PHRF1 HNRNPUL1 POLRMT PABPC4 TELO2 TAF1C TAF15 LRPPRC BLTP2 SLC4A2 SBF1 ZNF598 UPF1 SMARCD2 TEKTIP1 CHD4 TOMM40 MDC1 ATN1 GATAD2A EEF2
LARP1 MAZ SRCAP NPLOC4 RHOT2 ST3GAL4 CPSF1 PPP5C WDR5 TMEM259 PSMD3 SENP3 CDK2 GCN1 CDC37 CHERP EIF4G1 PIEZO1 CABIN1 PKMYT1 LONP1 CAPN15 DAZAP1 TBC1D16 LMNB2
USP19 HMG20B ACIN1 LRRC59 GANAB RP11-958N24.1 PCNX3 IPO4 MYBL2 RAI1 PPP6R1 PARP1 SND1 PRKCSH ILF3 ANKRD52 MTA1 RP11-22B23.1 IRAK1 ESPL1 MOGS CLCN7 INCENP MCM2 FBXL19
REXO1 SNRNP70 RAVER1 CLUH NCOR2 KAT2A SNRPA EIF3B PRRC2A ATP2A2 CIZ1 ERF FUS XAB2 BAG6 PKD1P1 FBRSL1 U2AF2 SUPT6H UBTF MLEC HNRNPL RPTOR PRKDC MCM3AP
H2AX FASTK CARM1 ABL1 DVL1 HDGF WDR62 UBR4 HUWE1 ATXN2L POLR2A URB1 ARFGAP1 TRIM28 NUP210 RCC1 SMPD4 PTPA EIF3C PHF19 NELFB NOC2L HIRA NUP205 PTBP1
INTS1 AP3D1 FOXM1 PTGES2 SMG5 AKT1 POM121 PRPF8 BSG NCAPG2 MYBBP1A CNOT3 CPSF7 AK2 MFN2 ATAD3A TMEM201 CABLES1 CCAR2 NCAPD3 PYCR2 SNRNP200 SRRM2 SSRP1 INPPL1
